mccc1
Homo sapiens, Harmonizome dataset GeneRIF Biological Term Annotations

methylcrotonoyl-CoA carboxylase 1 (alpha). This gene encodes the large subunit of 3-methylcrotonyl-CoA carboxylase. This enzyme functions as a heterodimer and catalyzes the carboxylation of 3-methylcrotonyl-CoA to form 3-methylglutaconyl-CoA. Mutations in this gene are associated with 3-Methylcrotonylglycinuria, an autosomal recessive disorder of leucine catabolism. [provided by RefSeq, Jul 2008] (NCBI Entrez Gene Database, 56922)

Set type: biological term
Association: gene-biological term associations from literature-supported statements describing functions of genes
Measurement: association by literature curation

Genes (2):
- MCCC1 (methylcrotonyl-CoA carboxylase subunit 1)
- MCCC2 (methylcrotonyl-CoA carboxylase subunit 2)
